Organism: Mus musculus
Source: Alliance of Genome Resources disease annotations
Evidence codes: IEA electronic annotation; TAS traceable author statement

Associated genes (1):
- Lcat (lecithin cholesterol acyltransferase): implicated, TAS (Lcat<tm1Nsa>) PMID:9054454 | implicated via orthology, IEA based on LCAT (Hsa)

Disease: Norum disease
An autosomal recessive disorder of lipoprotein metabolism caused by mutation of LECITHIN CHOLESTEROL ACYLTRANSFERASE gene. It is characterized by low HDL-cholesterol levels, and the triad of CORNEAL OPACITIES; HEMOLYTIC ANEMIA; and PROTEINURIA with renal failure.
Identifier: DOID:1391
Synonyms: alpha LCAT deficiency; alpha Lecithin Cholesterol Acyltransferase Deficiency; dyslipoproteinemic corneal dystrophy; FED; Fish Eye Disease; LCATA Deficiencies
Parent terms: is a hypolipoproteinemia; is a Hypoalphalipoproteinemias
